Organism: Drosophila melanogaster
Source: Alliance of Genome Resources disease annotations
Evidence codes: IEA electronic annotation

Associated genes (1):
- Ctps (CTP synthase): implicated via orthology, IEA based on CTPS1 (Hsa), Ctps1 (Mmu)

Disease: immunodeficiency 24
A severe combined immunodeficiency characterized by impaired proliferation of activated T and B cells in response to antigen receptor-mediated activation that has material basis in homozygous or compound heterozygous mutation in the CTPS1 gene on chromosome 1p34.2.
Identifier: DOID:0111938
Synonyms: COMBINED IMMUNODEFICIENCY DUE TO CTPS1 DEFICIENCY; CTPS1-RELATED CONDITION; IMD24; SCID due to CTPS1 deficiency; severe combined immunodeficiency due to CTPS1 deficiency
Parent terms: is a autosomal recessive disease; is a severe combined immunodeficiency
